Organism: Canis lupus familiaris
Source: Gene Ontology annotations
Aspect: biological process
Evidence codes: IBA biological aspect of ancestor; IEA electronic annotation

Genes annotated directly (1):
- EYA1 (EYA transcriptional coactivator and phosphatase 1): involved in, IBA

Genes annotated directly: involved in, IBA; IEA (4):
- CHD7 (chromodomain helicase DNA binding protein 7)
- MYO6 (myosin VI)
- SOBP (sine oculis binding protein homolog)
- TMIE

Genes annotated directly: involved in, IEA (5):
EPHB2, NEUROG1, TIFAB, OTOP1, KCNQ1

Further genes annotated to more specific terms (15):
LRIG3 PLS1 USH1C POU3F4 HOXA1 TTC39C MYO3B PDZD7 NECTIN3 WHRN SOX9 CLRN2 TPRN TBX2 LRIG1

GO term: inner ear morphogenesis
The process in which the anatomical structures of the inner ear are generated and organized. The inner ear is the structure in vertebrates that contains the organs of balance and hearing. It consists of soft hollow sensory structures (the membranous labyrinth) containing fluid (endolymph) surrounded by fluid (perilymph) and encased in a bony cavity (the bony labyrinth). It consists of two chambers, the sacculus and utriculus, from which arise the cochlea and semicircular canals respectively.
Identifier: GO:0042472
Parent terms: is a embryonic morphogenesis; part of ear morphogenesis; part of inner ear development
Child terms with annotated genes: auditory receptor cell morphogenesis (7); otolith morphogenesis (4); semicircular canal morphogenesis (1); vestibular receptor cell morphogenesis (1); otic vesicle morphogenesis (1); cochlea morphogenesis (8)
